Organism: Caenorhabditis elegans
Source: Gene Ontology annotations
Aspect: molecular function
Evidence codes: IBA biological aspect of ancestor; IEA electronic annotation

Genes annotated directly (1):
- moc-3 (Molybdopterin-synthase sulfurtransferase): enables, IBA; IEA

Genes annotated directly: enables, IEA (10):
pap-3 tut-1 rev-1 pap-1 trt-1 pap-2 hpo-31 tut-2 nmat-1 nmat-2

Further genes annotated to more specific terms (72):
- ama-1 (DNA-directed RNA polymerase II subunit RPB1)
- arch-1 (Protein archease-like)
- C25F9.2 (DNA-directed DNA polymerase)
- C36A4.4 (putative UDP-N-acetylglucosamine pyrophosphorylase)
- C53A5.16 (Poly(A) RNA polymerase mitochondrial-like central palm domain-containing protein)
- cdgs-1 (Phosphatidate cytidylyltransferase)
- cel-1 (mRNA guanylyltransferase)
- cid-1 (4Fe-4S ferredoxin-type domain-containing protein)
- D1005.2 (UTP--glucose-1-phosphate uridylyltransferase)
- dcs-1 (5'-(N(7)-methyl 5'-triphosphoguanosine)-;m7GpppX diphosphatase)
- ego-1 (RNA-directed RNA polymerase)
- F43E2.1 (Poly(A) RNA polymerase mitochondrial-like central palm domain-containing protein)
- F43H9.3 (Poly(A) RNA polymerase mitochondrial-like central palm domain-containing protein)
- fic-1 (Protein adenylyltransferase fic-1)
- flad-1 (FAD synthase;Molybdenum cofactor biosynthesis protein-like region)
- gars-1 (Glycine--tRNA ligase)
- gld-2 (Poly(A) RNA polymerase gld-2;polynucleotide adenylyltransferase)
- gld-4 (Poly(A) RNA polymerase gld-4)
- gldr-2 (PAP-associated domain-containing protein)
- K03H1.13 (GDP-fucose pyrophosphorylase domain-containing protein)
- lin-46 (MoeA N-terminal and linker domain-containing protein)
- mcp-1 (GDP-D-glucose phosphorylase 1)
- moc-1 (MoaB/Mog domain-containing protein)
- moc-2 (molybdopterin molybdotransferase)
- pcyt-1 (Putative choline-phosphate cytidylyltransferase;choline-phosphate cytidylyltransferase)
- pcyt-2.1 (IstB_IS21 domain-containing protein;ethanolamine-phosphate cytidylyltransferase;uncharacterized protein)
- pcyt-2.2 (ethanolamine-phosphate cytidylyltransferase)
- pnpt-1
- pola-1 (DNA polymerase)
- pold-1 (DNA polymerase delta catalytic subunit)
- pold-2 (putative DNA polymerase delta small subunit)
- pole-1 (DNA polymerase epsilon catalytic subunit)
- polg-1 (DNA-directed DNA polymerase)
- polh-1 (DNA polymerase eta)
- polk-1 (DNA polymerase kappa)
- polq-1 (DNA polymerase theta)
- pps-1 (Sulfate adenylyltransferase)
- pri-1 (DNA primase small subunit)
- pup-2 (PAP-associated domain-containing protein)
- pup-3 (PAP-associated domain-containing protein)
- R04F11.3 (DNA polymerase delta subunit 3)
- rde-3 (PAP-associated domain-containing protein)
- rev-3 (DNA polymerase)
- rml-1 (UTP--glucose-1-phosphate uridylyltransferase)
- rpac-19 (putative DNA-directed RNA polymerases I and III subunit RPAC2)
- rpac-40 (DNA-directed RNA polymerases I and III subunit RPAC1)
- rpb-10 (DNA-directed RNA polymerases I, II, and III subunit RPABC5)
- rpb-11 (putative DNA-directed RNA polymerase II subunit RPB11)
- rpb-12 (DNA-directed RNA polymerases I, II, and III subunit RPABC4)
- rpb-2 (DNA-directed RNA polymerase II subunit RPB2)
- rpb-3 (DNA-directed RNA polymerase RpoA/D/Rpb3-type domain-containing protein)
- rpb-5 (DNA-directed RNA polymerases I, II, and III subunit RPABC1)
- rpb-6 (putative DNA-directed RNA polymerases I, II, and III subunit RPABC2)
- rpb-8 (putative DNA-directed RNA polymerases I, II, and III subunit RPABC3)
- rpb-9 (DNA-directed RNA polymerase II subunit rpb-9)
- rpc-1 (DNA-directed RNA polymerase subunit)
- rpc-11 (DNA-directed RNA polymerase subunit;TFIIS-type domain-containing protein)
- rpc-2 (DNA-directed RNA polymerase subunit beta)
- rpoa-1 (DNA-directed RNA polymerase I subunit RPA1;DNA-directed RNA polymerase subunit)
- rpoa-12 (DNA-directed RNA polymerase subunit)
- rpoa-2 (DNA-directed RNA polymerase I subunit RPA2 homolog)
- rpom-1 (DNA-directed RNA polymerase)
- rrf-2 (RNA-directed RNA polymerase)
- rrf-3 (RNA-directed RNA polymerase)
- T24C4.5 (DNA primase)
- tag-335 (Mannose-1-phosphate guanylyltransferase catalytic subunit beta)
- tent-5 (polynucleotide adenylyltransferase)
- usip-1 (U6 snRNA-specific terminal uridylyltransferase)
- Y18H1A.11 (choline-phosphate cytidylyltransferase)
- Y48C3A.18 (Threonylcarbamoyl-AMP synthase)
- Y71F9B.2 (Phosphatidate cytidylyltransferase, mitochondrial)
- ZK1058.3 (putative galactose-1-phosphate uridylyltransferase)

GO term: nucleotidyltransferase activity
Catalysis of the transfer of a nucleotidyl group from one compound (donor) to another (acceptor).
Identifier: GO:0016779
Parent terms: is a transferase activity, transferring phosphorus-containing groups
Child terms with annotated genes: polyribonucleotide nucleotidyltransferase activity (1); deoxycytidyl transferase activity (1); DNA polymerase activity (13); L-threonylcarbamoyladenylate synthase activity (1); adenylyltransferase activity (20); cytidylyltransferase activity (6); guanylyltransferase activity (5); uridylyltransferase activity (10); RNA polymerase activity (24)
